Organism: Canis lupus familiaris
Source: Gene Ontology annotations
Aspect: biological process
Evidence codes: IEA electronic annotation

Genes annotated directly (1):
- LOC609612 (folate receptor alpha): involved in, IEA

GO term: neural crest cell migration involved in heart formation
The characteristic movement of a cell from the dorsal ridge of the neural tube towards the heart and that contributes to heart formation.
Identifier: GO:0003147
Parent terms: is a neural crest cell migration; is a cell migration involved in heart formation; part of cardiac neural crest cell development involved in heart development
